Compound: NG-25
Species: Homo sapiens
Database: DGIdb

Targets (5):
- SRC (SRC proto-oncogene, non-receptor tyrosine kinase): inhibitor; GuideToPharmacology
- LYN (LYN proto-oncogene, Src family tyrosine kinase): inhibitor; GuideToPharmacology
- CSK (C-terminal Src kinase): inhibitor; GuideToPharmacology
- MAP4K2 (mitogen-activated protein kinase kinase kinase kinase 2): inhibitor; GuideToPharmacology
- MAP3K7 (mitogen-activated protein kinase kinase kinase 7): inhibitor; GuideToPharmacology
